Organism: Drosophila melanogaster
Source: Alliance of Genome Resources disease annotations
Evidence codes: IEA electronic annotation

Associated genes (3):
- Decay (Death executioner caspase related to Apopain/Yama): implicated via orthology, IEA based on CASP14 (Hsa)
- osy (oskyddad): implicated, CEA (P{GD297}unspecified) PMID:31929524; CEA (osy<ΔMiM18>) PMID:31929524
- Xpd (Xeroderma pigmentosum D): implicated via orthology, IEA based on ERCC2 (Hsa)

Further genes annotated to more specific terms (26):
spict St3 Lip4 puml CG8093 Gba1a bmm CG8299 Sb CG18301 ldd dob CG31954 Np Tg CG31089 Gba1b CG8888 Lip3 schlank PIG-A CG31871 St1 Try29F CG32354
CG7329

Disease: autosomal recessive congenital ichthyosis
An ichthyosis that is characterized by autosomal recessive inheritance and abnormal skin scaling over the whole body due to a defect in keratinization.
Identifier: DOID:0060655
Synonyms: alligator skin; ARCI; congenital ichthyosiform erythroderma; congenital ichthyosiform erythroderma, dry type; congenital ichthyosiform erythrodermas; congenital ichthyosiform erythroderma, wet type
Parent terms: is a autosomal recessive disease; is a physical disorder; is a ichthyosis; is a Genetic Skin Diseases
Child terms with annotated genes: Netherton syndrome (6); Chanarin-Dorfman syndrome (3); autosomal recessive congenital ichthyosis 1 (3); autosomal recessive congenital ichthyosis 4A (1); autosomal recessive congenital ichthyosis 4B (2); autosomal recessive congenital ichthyosis 6 (1); autosomal recessive congenital ichthyosis 8 (7); autosomal recessive congenital ichthyosis 9 (1); autosomal recessive congenital ichthyosis 10 (1); autosomal recessive congenital ichthyosis 11 (2); autosomal recessive congenital ichthyosis 13 (1); autosomal recessive congenital ichthyosis 14 (2)
